Organism: Homo sapiens
Source: miEAA, miRPathDB GO Biological process mature

microRNAs (13):
- hsa-miR-582-5p
- hsa-miR-125a-5p
- hsa-miR-22-3p
- hsa-miR-433-3p
- hsa-miR-196b-5p
- hsa-miR-708-5p
- hsa-miR-145-5p
- hsa-miR-101-3p
- hsa-miR-193a-3p
- hsa-miR-96-5p
- hsa-miR-196a-5p
- hsa-miR-320c
- hsa-let-7b-5p

microRNA set: intestinal epithelial cell development
